GO term: positive regulation of gene expression via chromosomal CpG island demethylation
Species: Homo sapiens
Database: Gene Ontology annotations
Description: An epigenetic gene regulation mechanism that positively regulates gene expression by demethylation of cytosine residues in chromosomal CpG islands. CpG islands are genomic regions that contain a high frequency of the CG dinucleotide and are often associated with the transcription start site of genes.
Identifier: GO:0044029
Synonyms: DNA hypomethylation of CpG island; hypomethylation of CpG island; positive regulation of gene expression via chromosomal CpG dinucleotide demethylation
Parent terms: is a transcription initiation-coupled chromatin remodeling
Aspect: biological process
Evidence codes: IDA direct assay; IEA electronic annotation; IMP mutant phenotype; ISS sequence or structural similarity

Genes annotated directly (12):
- EGR1 (early growth response 1): involved in, IEA; ISS PMID:31467272
- APOBEC1 (apolipoprotein B mRNA editing enzyme catalytic subunit 1): involved in, ISS; IEA
- TET1 (tet methylcytosine dioxygenase 1): involved in, IDA PMID:21496894; IMP PMID:21496894
- AICDA (activation induced cytidine deaminase): involved in, IDA PMID:21496894
- OGG1 (8-oxoguanine DNA glycosylase): involved in, IMP (has input BACE1) PMID:27251462
- APOBEC3F (apolipoprotein B mRNA editing enzyme catalytic subunit 3F): involved in, IDA PMID:21496894
- APOBEC3C (apolipoprotein B mRNA editing enzyme catalytic subunit 3C): involved in, IDA PMID:21496894
- APOBEC2 (apolipoprotein B mRNA editing enzyme catalytic subunit 2): involved in, IDA PMID:21496894
- APEX1 (apurinic/apyrimidinic endodeoxyribonuclease 1): involved in, IDA PMID:21496894
- TET3 (tet methylcytosine dioxygenase 3): involved in, ISS PMID:23217707
- TET2 (tet methylcytosine dioxygenase 2): involved in, IDA PMID:24315485
- APOBEC3A (apolipoprotein B mRNA editing enzyme catalytic subunit 3A): involved in, IDA PMID:21496894
